GO0043280 positive regulation of cysteine type endopeptidase activity involved in apoptotic process
Mus musculus, miEAA, miRWalk GO mature

microRNAs (29):
mmu-let-7c-5p, mmu-miR-122-5p, mmu-miR-124-3p, mmu-miR-133a-3p, mmu-miR-133a-5p, mmu-miR-136-5p, mmu-miR-149-5p, mmu-miR-155-5p, mmu-miR-15a-5p, mmu-miR-16-5p, mmu-miR-17-5p, mmu-miR-195a-5p, mmu-miR-199a-5p, mmu-miR-223-3p, mmu-miR-26a-5p, mmu-miR-297a-5p, mmu-miR-301b-3p, mmu-miR-30e-5p, mmu-miR-324-3p, mmu-miR-34a-5p, mmu-miR-362-5p, mmu-miR-425-5p, mmu-miR-449a-5p, mmu-miR-451a, mmu-miR-541-5p,
mmu-miR-709, mmu-miR-7b-5p, mmu-miR-9-5p, mmu-miR-93-5p
